response to metal ion
Gallus gallus, Gene Ontology annotations

Any process that results in a change in state or activity of a cell or an organism (in terms of movement, secretion, enzyme production, gene expression, etc.) as a result of a metal ion stimulus.

Identifier: GO:0010038
Synonyms: response to metal
Parent terms: is a response to chemical
Child terms with annotated genes: response to iron ion (8); response to manganese ion (3); response to zinc ion (13); response to lithium ion (5); response to lead ion (2); response to cobalt ion (1); response to magnesium ion (4); response to potassium ion (5); response to cadmium ion (10); response to copper ion (11); response to mercury ion (5); response to calcium ion (59); cellular response to metal ion (63); stress response to metal ion (9)
Aspect: biological process
Evidence codes: IEA electronic annotation

Genes annotated directly: involved in, IEA (4):
CUTAL, GPHN, MTF1, B2M

Further genes annotated to more specific terms (109):
A0A8V0XAB0, A0A8V0YWF9, A0A8V0ZUU8, ABCB6, ACER1, ACO1, ADAM9, ADCY7, ADD1, ADGRV1, AHCYL1, ANXA11, AQP1, AQP2, ATP13A2, ATP7A, ATP7B, BCL2, BMP6, BNIP3, BRAF, CACNA1H, CALM1, CALM2, CALML3,
CAPN3, CARF, CASR, CAV1, CDH1, CPNE1, CPNE2, CPNE3, CPNE7, CPNE8, CPNE9, CRHBP, CRIP1, DLG2, ECT2, FBP1, FGB, FGG, GLRA1, GUCA1A, GUCA1C, HAAO, HIF1A, HOMER1, HPCA,
HSF1, HVCN1, IMPA2, ITPKA, ITPKC, ITPR3, KCNA1, KCNH1, KCNMA1, KCNMB1, KCNMB2, KCNMB4, LGMN, LOC101748755, LOXL2, LRRK2, MEF2A, MICU2, MICU3, MT3, MT4, NEK7, NEUROD2, PAM, PARK7,
PDCD6, PEF1, PLSCR1, PPIF, PRKAA2, PRNP, RASA4B, RASAL1, RYR2, SEC31A, SLC11A1, SLC11A2, SLC13A2, SLC13A5, SLC25A12, SLC25A39, SLC30A1, SLC30A10, SLC30A2, SLC30A3, SLC30A4, SLC30A8, SLC34A1, SLC39A8, SLC41A1,
SMPD1, STK39, SUMO1, THBS1, TNNT2, TRPC3, TRPM2, TRPV6, VPS54
